Gene list: cerebral cortex neuron differentiation
Species: Homo sapiens
Database: Harmonizome dataset GO Biological Process Annotations
Description: The process in which a relatively unspecialized cell acquires specialized features of a neuron residing in the cerebral cortex. (Gene Ontology, GO_0021895)
Link: http://amigo.geneontology.org/amigo/term/GO:0021895
Set type: biological process
Association: gene-biological process associations from curated gene annotations
Measurement: association by literature curation

Genes (12):
ASCL1, CHD5, EMX1, EOMES, GDPD5, HPRT1, ID4, NKX2-1, NR2E1, PAFAH1B1, PSEN1, ZNF335
